regulation of synapse assembly
Homo sapiens, Gene Ontology annotations

Any process that modulates the frequency, rate or extent of synapse assembly, the aggregation, arrangement and bonding together of a set of components to form a synapse.

Identifier: GO:0051963
Synonyms: regulation of synapse biogenesis; regulation of synaptogenesis
Parent terms: is a regulation of synapse organization; is a regulation of cell junction assembly
Regulates: regulates synapse assembly
Child terms with annotated genes: regulation of synaptic assembly at neuromuscular junction (7); negative regulation of synapse assembly (10); positive regulation of synapse assembly (45); regulation of postsynapse assembly (44); regulation of excitatory synapse assembly (24); regulation of presynapse assembly (30); regulation of inhibitory synapse assembly (5)
Aspect: biological process
Evidence codes: IBA biological aspect of ancestor; IDA direct assay; IEA electronic annotation; IMP mutant phenotype; ISS sequence or structural similarity; NAS non-traceable author statement

Genes annotated directly (14):
- ADAM22 (ADAM metallopeptidase domain 22): involved in, NAS PMID:26178195
- ADAM23 (ADAM metallopeptidase domain 23): involved in, NAS PMID:26178195
- CHRNB2 (cholinergic receptor nicotinic beta 2 subunit): involved in, ISS
- CLSTN3 (calsyntenin 3): involved in, IDA PMID:33101212
- LGI1 (leucine rich glioma inactivated 1): involved in, NAS PMID:26178195
- MEF2C (myocyte enhancer factor 2C): involved in, ISS
- NEGR1 (neuronal growth regulator 1): involved in, IBA; IEA
- NLGN4X (neuroligin 4 X-linked): involved in, IDA PMID:31257103; IMP PMID:31257103
- PDLIM5 (PDZ and LIM domain 5): involved in, ISS
- RAB17 (RAB17, member RAS oncogene family): involved in, ISS; IEA
- RAP2A (RAP2A, member of RAS oncogene family): involved in, IDA PMID:30063210; IMP PMID:30063210
- SETD5 (SET domain containing 5): involved in, ISS; IEA
- SRGAP2B (SLIT-ROBO Rho GTPase activating protein 2B): involved in, IDA (occurs in glutamatergic synapse; occurs in cerebral cortex) PMID:31822692; IMP (occurs in glutamatergic synapse; occurs in cerebral cortex) PMID:31822692; IBA
- SRGAP2C (SLIT-ROBO Rho GTPase activating protein 2C): involved in, IDA (occurs in glutamatergic synapse; occurs in cerebral cortex) PMID:22559944; IMP (occurs in glutamatergic synapse; occurs in cerebral cortex) PMID:22559944; IDA (occurs in glutamatergic synapse; occurs in cerebral cortex) PMID:31822692; IMP (occurs in glutamatergic synapse; occurs in cerebral cortex) PMID:31822692; 1 more

Genes annotated directly: involved in, IBA (10):
ARHGAP4 CCDC141 IGLON5 LSAMP NTM OPCML SDC2 SRGAP1 SRGAP2 SRGAP3

Genes annotated directly: involved in, IEA (12):
- OGT (O-linked N-acetylglucosamine (GlcNAc) transferase)
- GRID2 (glutamate ionotropic receptor delta type subunit 2)
- CTNNB1 (catenin beta 1)
- CRTAC1 (cartilage acidic protein 1)
- CHD4 (chromodomain helicase DNA binding protein 4)
- ICAM5 (intercellular adhesion molecule 5)
- SEMA4D (semaphorin 4D)
- RTN4R (reticulon 4 receptor)
- EPHB2 (EPH receptor B2)
- SRPX2 (sushi repeat containing protein X-linked 2)
- NECTIN1 (nectin cell adhesion molecule 1)
- NTN1 (netrin 1)

Complexes and other annotated entities (2):
- ADAM22 (ADAM metallopeptidase domain 22): involved in, NAS PMID:26178195
- ADAM23 (ADAM metallopeptidase domain 23): involved in, NAS PMID:26178195

Further genes annotated to more specific terms (124):
- ABI3 (ABI family member 3)
- ADNP (activity dependent neuroprotector homeobox)
- AGRN (agrin)
- APP (amyloid beta precursor protein)
- ARF6 (ARF GTPase 6)
- ARHGAP32 (Rho GTPase activating protein 32)
- ARHGAP33 (Rho GTPase activating protein 33)
- ARHGEF15 (Rho guanine nucleotide exchange factor 15)
- ASIC1 (acid sensing ion channel subunit 1)
- ASIC2 (acid sensing ion channel subunit 2)
- BDNF (brain derived neurotrophic factor)
- CARMIL3 (capping protein regulator and myosin 1 linker 3)
- CASKIN1 (CASK interacting protein 1)
- CBLN1 (cerebellin 1 precursor)
- CDKL5 (cyclin dependent kinase like 5)
- CLSTN1 (calsyntenin 1)
- CLSTN2 (calsyntenin 2)
- CPEB3 (cytoplasmic polyadenylation element binding protein 3)
- CRIPT (CXXC repeat containing interactor of PDZ3 domain)
- CRMP1 (collapsin response mediator protein 1)
- CUX2 (cut like homeobox 2)
- CYFIP2 (cytoplasmic FMR1 interacting protein 2)
- DKK1 (dickkopf Wnt signaling pathway inhibitor 1)
- DLG4 (discs large MAGUK scaffold protein 4)
- DLG5 (discs large MAGUK scaffold protein 5)
- DOCK1 (dedicator of cytokinesis 1)
- DOCK10 (dedicator of cytokinesis 10)
- DOCK4 (dedicator of cytokinesis 4)
- EEF2K (eukaryotic elongation factor 2 kinase)
- EFNA5 (ephrin A5)
- EIF4G1 (eukaryotic translation initiation factor 4 gamma 1)
- EPHA7 (EPH receptor A7)
- EPHB1 (EPH receptor B1)
- EPHB3 (EPH receptor B3)
- FAM107A (family with sequence similarity 107 member A)
- FARP1 (FERM, ARH/RhoGEF and pleckstrin domain protein 1)
- FZD1 (frizzled class receptor 1)
- GHRL (ghrelin and obestatin prepropeptide)
- GNA13 (G protein subunit alpha 13)
- GPC4 (glypican 4)
- GPRASP3 (G protein-coupled receptor associated sorting protein family member 3)
- HTR4 (5-hydroxytryptamine receptor 4)
- IGSF11 (immunoglobulin superfamily member 11)
- IL1RAP (interleukin 1 receptor accessory protein)
- IL1RAPL1 (interleukin 1 receptor accessory protein like 1)
- IL1RAPL2 (interleukin 1 receptor accessory protein like 2)
- IQSEC2 (IQ motif and Sec7 domain ArfGEF 2)
- LATS1 (large tumor suppressor kinase 1)
- LHFPL4 (LHFPL tetraspan subfamily member 4)
- LIN7A (lin-7 cell polarity scaffold A)
- LIN7B (lin-7 cell polarity scaffold B)
- LIN7C (lin-7 cell polarity scaffold C)
- LRFN1 (leucine rich repeat and fibronectin type III domain containing 1)
- LRFN3 (leucine rich repeat and fibronectin type III domain containing 3)
- LRFN4 (leucine rich repeat and fibronectin type III domain containing 4)
- LRFN5 (leucine rich repeat and fibronectin type III domain containing 5)
- LRP4 (LDL receptor related protein 4)
- LRRC4B (leucine rich repeat containing 4B)
- LRRC4C (leucine rich repeat containing 4C)
- LRRTM2 (leucine rich repeat transmembrane neuronal 2)
- LRRTM3 (leucine rich repeat transmembrane neuronal 3)
- LZTS1 (leucine zipper tumor suppressor 1)
- MAP1B (microtubule associated protein 1B)
- MARK1 (microtubule affinity regulating kinase 1)
- MDGA1 (MAM domain containing glycosylphosphatidylinositol anchor 1)
- MIR431 (microRNA 431)
- MUSK (muscle associated receptor tyrosine kinase)
- MYCBP2 (MYC binding protein 2)
- NAE1 (NEDD8 activating enzyme E1 subunit 1)
- NCKIPSD (NCK interacting protein with SH3 domain)
- NECTIN3 (nectin cell adhesion molecule 3)
- NEDD8 (NEDD8 ubiquitin like modifier)
- NEURL1 (neuralized E3 ubiquitin protein ligase 1)
- NLGN1 (neuroligin 1)
- NLGN2 (neuroligin 2)
- NLGN3 (neuroligin 3)
- NRXN1 (neurexin 1)
- NTNG2 (netrin G2)
- NUMBL (NUMB like endocytic adaptor protein)
- OXT (oxytocin/neurophysin I prepropeptide)
- PDZD11 (PDZ domain containing 11)
- PPP1R9B (protein phosphatase 1 regulatory subunit 9B)
- PRICKLE1 (prickle planar cell polarity protein 1)
- PRICKLE2 (prickle planar cell polarity protein 2)
- PRKCA (protein kinase C alpha)
- PTK2B (protein tyrosine kinase 2 beta)
- PTPN1 (protein tyrosine phosphatase non-receptor type 1)
- PTPN13 (protein tyrosine phosphatase non-receptor type 13)
- PTPRD (protein tyrosine phosphatase receptor type D)
- PTPRS (protein tyrosine phosphatase receptor type S)
- PUM2 (pumilio RNA binding family member 2)
- RAC1 (Rac family small GTPase 1)
- RAC3 (Rac family small GTPase 3)
- RHOG (ras homolog family member G)
- ROBO2 (roundabout guidance receptor 2)
- RTN4 (reticulon 4)
- S1PR2 (sphingosine-1-phosphate receptor 2)
- SEMA4A (semaphorin 4A)
- SEMA4C (semaphorin 4C)
- SENP1 (SUMO specific peptidase 1)
- SIGMAR1 (sigma receptor chaperone 1)
- SLC12A5 (solute carrier family 12 member 5)
- SLIT1 (slit guidance ligand 1)
- SLITRK1 (SLIT and NTRK like family member 1)
- SLITRK2 (SLIT and NTRK like family member 2)
- SLITRK3 (SLIT and NTRK like family member 3)
- SLITRK4 (SLIT and NTRK like family member 4)
- SLITRK5 (SLIT and NTRK like family member 5)
- SLITRK6 (SLIT and NTRK like family member 6)
- SNCA (synuclein alpha)
- ST8SIA2 (ST8 alpha-N-acetyl-neuraminide alpha-2,8-sialyltransferase 2)
- STAU2 (staufen double-stranded RNA binding protein 2)
- SYNDIG1 (synapse differentiation inducing 1)
- THBS2 (thrombospondin 2)
- TLR2 (toll like receptor 2)
- TRIM47 (tripartite motif containing 47)
- UBE2M (ubiquitin conjugating enzyme E2 M)
- UBE3B (ubiquitin protein ligase E3B)
- VPS35 (VPS35 retromer complex component)
- VSTM5 (V-set and transmembrane domain containing 5)
- WNT3A (Wnt family member 3A)
- WNT5A (Wnt family member 5A)
- WNT7A (Wnt family member 7A)
- ZDHHC8 (zDHHC palmitoyltransferase 8)
